odontoblast differentiation (GO:0071895)
Rattus norvegicus, miEAA, GO Annotations indirect mature

microRNAs (1):
rno-miR-181d-3p
